Organism: Homo sapiens
Source: KEA3, ARCHS4.coexp library
Content: genes co-expressed with the kinase across public RNA-seq samples

Co-expressed genes (300):
DCAF15, GCN1, ZMIZ2, NCOR2, MINK1, ZNF598, RAB5C, SLC4A2, CHERP, LONP1, UPF1, PLOD1, IRAK1, TSPAN17, CNOT12, BCAR1, CSNK1G2, MTA2, SLC2A4RG, TMEM184B, INTS1, WDTC1, NELFB, TLE5, SLC52A2,
USF2, CTDNEP1, CCAR2, XAB2, TLN1, SH3GL1, SREBF1, ERF, OGDH, AP2M1, SDF4, SART1, SLC39A7, CDC42BPB, CARM1, CD151, ANKRD52, CPSF7, HIRA, GSK3A, ZNF768, PSMD3, TMED9, ATXN2L, ANXA11,
NCLN, MYH9, RFNG, NEURL4, PRKCSH, TKT, CORO1B, MAP3K11, PGAP6, LAMP1, EML3, ANAPC2, SEC16A, CHPF, RAB1B, DVL3, CPTP, DRAP1, ZYX, PPP1R12C, GANAB, TAOK2, SZRD1, PTPN23, GIT1,
ATP13A1, ZNF316, NFE2L1, ZNF512B, PIK3R2, LAMB2, NDOR1, ZBTB7B, TFE3, MAPKAPK2, LASP1, REPIN1, SERPINH1, UBE2M, ANXA6, ACTN1, BSG, PES1, PFKL, CHPF2, POLRMT, OGFR, CERS2, ZNF787, ERGIC1,
PRKACA, AP3D1, CDK16, RPS6KA4, PCNX3, TBC1D9B, MGAT4B, SLC16A3, CIZ1, ATP6V0C, RNF187, KLC2, CHMP4B, PBX2, ATN1, SBF1, YKT6, ABL1, IRF2BP1, SMARCD2, CANT1, SUPT6H, SYDE1, ELK1, AP1S1,
HNRNPUL2-BSCL2, AKT1S1, WDR1, KDM5C, TELO2, RAB35, CNOT3, PIEZO1, FASTK, RAVER1, DNM2, SND1, SBNO2, SNRNP70, RNF40, NDST1, USP5, INPPL1, DAZAP1, ADAM15, MAFK, CLPTM1, MLLT1, DLST, ACADVL,
U2AF2, MXD4, PHRF1, GRINA, ESRRA, PPP6R1, SKIC2, GNAI2, COPG1, TRAF7, BAG6, RRBP1, INF2, SLC12A4, MAP2K2, GALNT2, PPP1R9B, PRRC2A, SF3B2, SCAF1, RAD23B, SLC27A4, MAN1B1, GYS1, MAP7D1,
HNRNPUL1, NOP9, GNB1, DGCR2, ATAD3A, USP19, AP2A1, IMPDH1, PKN1, PIP5K1C, PNPLA6, ZDHHC8, LRP5, FBXW5, NOC2L, MAZ, NACC1, ACTN4, BLTP2, LMNB2, PLCB3, SH3BP5L, DAPK3, ZDHHC5, HDLBP,
CPSF1, CLCN7, PXN, MBOAT7, TSPAN4, GIPC1, FLNA, LRRC59, PDLIM7, DNAJC5, ZC3H7B, NHERF2, LZTS2, KLF16, TMEM214, VARS1, KIF1C, HSF1, NIBAN2, GTF3C1, SEPTIN9, SMG5, FBXL19, STK11, CAPNS1,
ISY1-RAB43, ATXN7L3, PITPNM1, FBRS, HYOU1, APH1A, HNRNPL, ARFGAP1, EIF3B, LMF2, FKBP10, NECTIN2, ZNF865, WIZ, CEP170B, MED25, CLUH, NUCB1, SF3A2, ULK1, HDGF, CAPN1, MYO1C, AKT1, RPL23AP42,
P4HB, STRN4, NUMA1, RANGAP1, DVL1, SCRIB, TPD52L2, REXO1, CDC37, EXOC7, TRIM28, PLEKHM2, INO80E, DDX54, UBALD1, CAPN15, CLASRP, UBA1, CDC42EP1, GPR107, MARK2, PPP1R14B, CENPB, PRR12, KIAA2013,
PKM, SLC38A10, LRP10, KHSRP, DUS1L, EIF4G1, MOGS, PTPA, TMEM259, EHBP1L1, CALR, EIF4H, SEC61A1, PLXNB2, MED15, BTBD2, SYMPK, BCL9L, MTA1, GNB2, FLII, RXRA, PACS1, EEF2, CCDC71

Kinase: SCYL1 (SCY1 like pseudokinase 1)
